Organism: Drosophila melanogaster
Source: Gene Ontology annotations
Aspect: biological process
Evidence codes: IMP mutant phenotype

Genes annotated directly (1):
- simj (simjang): involved in, IMP PMID:14684833

Further genes annotated to more specific terms (3):
fz fz2 robo2

GO term: cardiac cell fate specification
The process involved in the specification of cardiac cell identity. Once specification has taken place, a cell will be committed to differentiate down a specific pathway if left in its normal environment.
Identifier: GO:0060912
Synonyms: cardiocyte cell fate specification
Parent terms: is a cell fate specification; part of cardiac cell fate commitment
Child terms with annotated genes: cardioblast cell fate specification (3)
